GO term: potassium ion export across plasma membrane
Species: Escherichia coli K-12
Database: Gene Ontology annotations
Description: The directed movement of potassium ions from inside of a cell, across the plasma membrane and into the extracellular region.
Identifier: GO:0097623
Synonyms: potassium export across plasma membrane; potassium ion export from cell
Parent terms: is a potassium ion transmembrane transport; is a export across plasma membrane
Aspect: biological process
Evidence codes: IDA direct assay

Genes annotated directly (1):
- mdtM (multidrug efflux pump/bile salt:H(+) antiporter/Na(+):H(+) antiporter/K(+):H(+) antiporter): involved in, IDA PMID:23701827
